Gene list: Castleman's disease
Species: Homo sapiens
Database: Enrichr library Rare Diseases GeneRIF Gene Lists
Set type: genes associated with a disease
Resource: https://www.ncbi.nlm.nih.gov/gene/about-generif

Genes (78):
- ABCG2 (ATP binding cassette subfamily G member 2 (JR blood group))
- AR (androgen receptor)
- BIRC5 (baculoviral IAP repeat containing 5)
- BRAF (B-Raf proto-oncogene, serine/threonine kinase)
- CADM1 (cell adhesion molecule 1)
- CASP1 (caspase 1)
- CCND1 (cyclin D1)
- CD209 (CD209 molecule)
- CDK6 (cyclin dependent kinase 6)
- CEACAM1 (CEA cell adhesion molecule 1)
- CHUK (component of inhibitor of nuclear factor kappa B kinase complex)
- CLEC4M (C-type lectin domain family 4 member M)
- CREBBP (CREB binding lysine acetyltransferase)
- CTSD (cathepsin D)
- CXCL13 (C-X-C motif chemokine ligand 13)
- CXCR2 (C-X-C motif chemokine receptor 2)
- DNAJB11 (DnaJ heat shock protein family (Hsp40) member B11)
- DNMT3A (DNA methyltransferase 3 alpha)
- FCGR3A (Fc gamma receptor IIIa)
- GCSAM (germinal center associated signaling and motility)
- GRK2 (G protein-coupled receptor kinase 2)
- H4C16 (H4 histone 16)
- HIF1A (hypoxia inducible factor 1 subunit alpha)
- HYOU1 (hypoxia up-regulated 1)
- ICAM1 (intercellular adhesion molecule 1)
- ID1 (inhibitor of DNA binding 1)
- IFNA1 (interferon alpha 1)
- IL21 (interleukin 21)
- IL4 (interleukin 4)
- IL6 (interleukin 6)
- IL6R (interleukin 6 receptor)
- IL6ST (interleukin 6 cytokine family signal transducer)
- INSR (insulin receptor)
- ITSN2 (intersectin 2)
- LGALS3 (galectin 3)
- MAP3K14 (mitogen-activated protein kinase kinase kinase 14)
- MAPKAPK2 (MAPK activated protein kinase 2)
- MAZ (MYC associated zinc finger protein)
- MEFV (MEFV innate immunity regulator, pyrin)
- MIR1258 (microRNA 1258)
- MKI67 (marker of proliferation Ki-67)
- MS4A1 (membrane spanning 4-domains A1)
- MYC (MYC proto-oncogene, bHLH transcription factor)
- NDUFA13 (NADH:ubiquinone oxidoreductase subunit A13)
- NFE2L2 (NFE2 like bZIP transcription factor 2)
- NFKB1 (nuclear factor kappa B subunit 1)
- NLRX1 (NLR family member X1)
- NPM1 (nucleophosmin 1)
- NR3C1 (nuclear receptor subfamily 3 group C member 1)
- PDCD1 (programmed cell death 1)
- PRPF6 (pre-mRNA processing factor 6)
- PTEN (phosphatase and tensin homolog)
- RBPJ (recombination signal binding protein for immunoglobulin kappa J region)
- RELB (RELB proto-oncogene, NF-kB subunit)
- RSPH9 (radial spoke head component 9)
- SKP2 (S-phase kinase associated protein 2)
- STAT3 (signal transducer and activator of transcription 3)
- STAT6 (signal transducer and activator of transcription 6)
- TBX21 (T-box transcription factor 21)
- TGFB1 (transforming growth factor beta 1)
- TGFBR2 (transforming growth factor beta receptor 2)
- TLR3 (toll like receptor 3)
- TLR4 (toll like receptor 4)
- TLR9 (toll like receptor 9)
- TNF (tumor necrosis factor)
- TNFRSF4 (TNF receptor superfamily member 4)
- TNFRSF9 (TNF receptor superfamily member 9)
- TP53 (tumor protein p53)
- TP73 (tumor protein p73)
- TRIM28 (tripartite motif containing 28)
- TUBB3 (tubulin beta 3 class III)
- UGGT1 (UDP-glucose glycoprotein glucosyltransferase 1)
- USP7 (ubiquitin specific peptidase 7)
- VEGFA (vascular endothelial growth factor A)
- VKORC1 (vitamin K epoxide reductase complex subunit 1)
- XBP1 (X-box binding protein 1)
- XRCC5 (X-ray repair cross complementing 5)
- XRCC6 (X-ray repair cross complementing 6)
